Organism: Homo sapiens
Source: HGNC gene groups

Members (2):
- UBASH3B (ubiquitin associated and SH3 domain containing B)
- PHPT1 (phosphohistidine phosphatase 1)

Further genes annotated to more specific terms (135):
ACP1, CDC14A, CDC14B, CDC25A, CDC25B, CDC25C, CDKN3, CTDNEP1, CTDP1, CTDSP1, CTDSP2, CTDSPL, CTDSPL2, DUSP1, DUSP10, DUSP11, DUSP12, DUSP13A, DUSP13B, DUSP14, DUSP15, DUSP16, DUSP18, DUSP19, DUSP2,
DUSP21, DUSP22, DUSP23, DUSP26, DUSP28, DUSP29, DUSP3, DUSP4, DUSP5, DUSP6, DUSP7, DUSP8, DUSP9, EPM2A, EYA1, EYA2, EYA3, EYA4, ILKAP, MDP1, PDP1, PDP2, PDXP, PGAM5, PHLPP1,
PHLPP2, PPEF1, PPEF2, PPM1A, PPM1B, PPM1D, PPM1E, PPM1F, PPM1G, PPM1H, PPM1J, PPM1K, PPM1L, PPM1M, PPM1N, PPP1CA, PPP1CB, PPP1CC, PPP2CA, PPP2CB, PPP3CA, PPP3CB, PPP3CC, PPP4C, PPP5C,
PPP6C, PPTC7, PTEN, PTP4A1, PTP4A2, PTP4A3, PTPDC1, PTPMT1, PTPN1, PTPN11, PTPN12, PTPN13, PTPN14, PTPN18, PTPN2, PTPN20, PTPN20CP, PTPN21, PTPN22, PTPN23, PTPN3, PTPN4, PTPN5, PTPN6, PTPN7,
PTPN9, PTPRA, PTPRB, PTPRC, PTPRD, PTPRE, PTPRF, PTPRG, PTPRH, PTPRJ, PTPRK, PTPRM, PTPRN, PTPRN2, PTPRO, PTPRQ, PTPRR, PTPRS, PTPRT, PTPRU, PTPRVP, PTPRZ1, RNGTT, SSH1, SSH2,
SSH3, SSU72, STYX, STYXL1, TIMM50, TNS1, TNS2, TPTE, TPTE2, UBLCP1

Gene group: Protein phosphatases
A protein phosphatase is an enzyme that removes a phosphate group from the phosphorylated amino acid residue of its substrate protein. References: PMID:17200550.
Identifier: HGNC group 703
Parent terms: subgroup of Phosphatases
Child terms with annotated genes: HAD Asp-based protein phosphatases (14); Class I classical Cys-based phosphatases (84); Class II Cys-based phosphatases (1); Class III Cys-based CDC25 phosphatases (CDC25) (3); Serine/threonine phosphatases (41)
